# PD188466

Organism: Homo sapiens
Source: Probes & Drugs

Targets (4):
- CA2 (carbonic anhydrase 2): biochemical pActivity 5.22
- CA4 (carbonic anhydrase 4): biochemical pActivity 4.13
- CA1 (carbonic anhydrase 1): biochemical pActivity 4.13
- NCE103: biochemical pActivity 4.21
